developmental and epileptic encephalopathy
Mus musculus, Alliance of Genome Resources disease annotations

An electroclinical syndrome characterized by epileptiform activity and at least one other pathology that together contribute to cognitive and behavioral impairments including developmental delay or regression with onset anywhere from birth to adulthood.

Identifier: DOID:0112202
Parent terms: is a electroclinical syndrome
Child terms with annotated genes: developmental and epileptic encephalopathy 111 (1); developmental and epileptic encephalopathy 112 (1); developmental and epileptic encephalopathy 113 (1); developmental and epileptic encephalopathy 114 (1); developmental and epileptic encephalopathy 115 (1); developmental and epileptic encephalopathy 120 (1); developmental and epileptic encephalopathy 121 (1); developmental and epileptic encephalopathy 122 (1); developmental and epileptic encephalopathy 9 (1); developmental and epileptic encephalopathy 118 (1); congenital disorder of glycosylation type IIm (1); developmental and epileptic encephalopathy 64 (2); developmental and epileptic encephalopathy 31B (1); developmental and epileptic encephalopathy 96 (1); developmental and epileptic encephalopathy 109 (1); developmental and epileptic encephalopathy 6B (1); developmental and epileptic encephalopathy 85 (1); developmental and epileptic encephalopathy 90 (1); developmental and epileptic encephalopathy 95 (1); developmental and epileptic encephalopathy 97 (1); developmental and epileptic encephalopathy 98 (1); developmental and epileptic encephalopathy 99 (1); developmental and epileptic encephalopathy 100 (1); developmental and epileptic encephalopathy 101 (1); developmental and epileptic encephalopathy 102 (1); developmental and epileptic encephalopathy 103 (1); developmental and epileptic encephalopathy 104 (1); developmental and epileptic encephalopathy 105 (1); developmental and epileptic encephalopathy 106 (1); developmental and epileptic encephalopathy 107 (1); developmental and epileptic encephalopathy 108 (1); developmental and epileptic encephalopathy 110 (1); developmental and epileptic encephalopathy 116 (1); multiple congenital anomalies-hypotonia-seizures syndrome 2 (1); developmental and epileptic encephalopathy 8 (1); developmental and epileptic encephalopathy 56 (1); developmental and epileptic encephalopathy 55 (1); developmental and epileptic encephalopathy 57 (1); developmental and epileptic encephalopathy 58 (1); developmental and epileptic encephalopathy 59 (1); developmental and epileptic encephalopathy 39 (1); developmental and epileptic encephalopathy 18 (1); developmental and epileptic encephalopathy 15 (1); developmental and epileptic encephalopathy 23 (1); developmental and epileptic encephalopathy 32 (1); developmental and epileptic encephalopathy 38 (1); developmental and epileptic encephalopathy 54 (1); developmental and epileptic encephalopathy 50 (1); developmental and epileptic encephalopathy 62 (1); developmental and epileptic encephalopathy 11 (1); Dravet syndrome (11); developmental and epileptic encephalopathy 44 (1); developmental and epileptic encephalopathy 47 (10); developmental and epileptic encephalopathy 63 (1); developmental and epileptic encephalopathy 40 (1); developmental and epileptic encephalopathy 45 (1); developmental and epileptic encephalopathy 24 (1); developmental and epileptic encephalopathy 65 (1); developmental and epileptic encephalopathy 19 (1); developmental and epileptic encephalopathy 60 (1)
Evidence codes: IEA electronic annotation; TAS traceable author statement

Associated genes (24):
- Scn9a (sodium channel, voltage-gated, type IX, alpha): implicated via orthology, IEA based on scn1lab (Dre)
- Kcnq4 (potassium voltage-gated channel, subfamily Q, member 4): implicated via orthology, IEA based on kqt-1 (Cel)
- Stxbp2 (syntaxin binding protein 2): implicated via orthology, IEA based on unc-18 (Cel)
- Kcnc1 (potassium voltage gated channel, Shaw-related subfamily, member 1): implicated, TAS (Kcnc1<tm1Emgol>) PMID:41705663
- Pnpo (pyridoxine 5'-phosphate oxidase): implicated via orthology, IEA based on pnpo (Dre)
- Cdkl5 (cyclin dependent kinase like 5): implicated via orthology, IEA based on cdkl5 (Dre)
- Neurod4 (neurogenic differentiation 4): implicated via orthology, IEA based on cnd-1 (Cel)
- Tmem63b (transmembrane protein 63b): implicated via orthology, IEA based on TMEM63B (Hsa)
- Scn2a (sodium channel, voltage-gated, type II, alpha): implicated via orthology, IEA based on scn1lab (Dre)
- Kcnq3 (potassium voltage-gated channel, subfamily Q, member 3): implicated via orthology, IEA based on kqt-1 (Cel)
- Scn7a (sodium channel, voltage-gated, type VII, alpha): implicated via orthology, IEA based on scn1lab (Dre)
- Neurod1 (neurogenic differentiation 1): implicated via orthology, IEA based on cnd-1 (Cel)
- Fars2 (phenylalanine-tRNA synthetase 2, mitochondrial): implicated via orthology, IEA based on PheRS-m (Dme)
- Kcnb1 (potassium voltage gated channel, Shab-related subfamily, member 1): implicated via orthology, IEA based on kcnb1 (Dre)
- Gnao1 (guanine nucleotide binding protein, alpha O): implicated via orthology, IEA based on goa-1 (Cel)
- Stxbp1 (syntaxin binding protein 1): implicated via orthology, IEA based on STXBP1 (Hsa), unc-18 (Cel)
- Kcnq5 (potassium voltage-gated channel, subfamily Q, member 5): implicated via orthology, IEA based on kqt-1 (Cel)
- Kcnq2 (potassium voltage-gated channel, subfamily Q, member 2): implicated via orthology, IEA based on kqt-1 (Cel)
- Scn1a (sodium channel, voltage-gated, type I, alpha): implicated via orthology, IEA based on scn1lab (Dre)
- Scn3a (sodium channel, voltage-gated, type III, alpha): implicated via orthology, IEA based on scn1lab (Dre)
- Strada (STE20-related kinase adaptor alpha): implicated via orthology, IEA based on strada (Dre)
- Mx2 (MX dynamin-like GTPase 2): implicated via orthology, IEA based on VPS1 (Sce)
- Neurod6 (neurogenic differentiation 6): implicated via orthology, IEA based on cnd-1 (Cel)
- Neurod2 (neurogenic differentiation 2): implicated via orthology, IEA based on cnd-1 (Cel)

Shown not to apply (1):
- Pigk (phosphatidylinositol glycan anchor biosynthesis, class K): not implicated, TAS (Pigk<em2Linwu>) PMID:33392778; TAS (Pigk<em1Linwu>) PMID:33392778

Further genes annotated to more specific terms (129):
Kcnc2, Gabrg2, Cdk8, Piga, Fzr1, St3gal3, Slc38a3, Gls, Mdh1, Cplx1, Slc13a5, Grin2b, Atp1a3, Grin2d, Fgf16, Pigb, Dock7, Snap25, Napb, Slc12a5, Gabra5, Hid1, Cdk19, Synj1, Uba5,
Glul, Pigs, Hnrnpu, Szt2, Hap1, Fgf3, Ugdh, Mdh2, Mdga2, Arx, Grin1, Eef1a2, Celf2, Hcn1, Actl6b, Trak2, Ppp3ca, Cacna2d1, Guf1, Snf8, Rnf13, Atp6v0a1, Got2, Pigp, Wwox,
Ufsp2, Frrs1l, Gls2, Kcnt2, Sptan1, Rhobtb1, Scn1b, Gabra1, Scn11a, Fgf6, Gabrb1, Scn5a, Cux2, Cacna1a, Pacs2, Nsf, Baiap2, Trak1, Fgf13, Adam22, Aars1, Cad, Fgf12, Necap1, Mast3,
Slc1a2, Chd2, Plcb1, Slc35a2, Gabra2, Cnpy3, Depdc5, Cacna1e, Fgf22, Slc25a12, Pnkp, Phactr1, Eef1a1, Dalrd3, Fgf11, Lgi1, Slc32a1, Pigq, Cyfip2, Dennd5a, Scn4a, Kcnt1, Pcdh19, Ugp2, Smc1a,
Sik1, Gad1, Kcnh5, Gabbr2, Ywhag, Fgf7, Slc25a22, Tbc1d24, Fbxo28, Fgf10, Pars2, Arhgef9, Ap3b2, Itpa, Scn10a, Dmxl2, Kcna2, Scn8a, Alg13, Atp6v1a, Atp1a2, Rhobtb2, Fgf5, Sv2a, Arv1,
Gabrb3, Dnm1, Ntrk2, Gabrb2
